Organism: Homo sapiens
Source: ChEA3 tissue library, urinary
Content: genes co-expressed with the factor in samples of this tissue

Co-expressed genes (300):
TKFC, SLC22A7, NHERF4, SLC25A42, PTH1R, KHK, MIOX, LDHD, TRPV4, HPN, ACBD4, RAB11FIP3, ACY3, ASPDH, SLC6A13, MSRA, TTC38, SLC22A11, ACY1, RBP5, GPT, SCRN2, PC, UPB1, PDK2,
SLC39A5, SARDH, SLC34A1, FUT6, USH1C, CHDH, ASS1, OGDHL, HNF4A, ALDOB, HAAO, HNF1A, ABCC6, SLC28A1, GPD1, SLC23A1, ACSM2B, FOLR1, FBP1, PRODH2, ECHDC3, CDHR5, GJB1, RENBP, CLYBL,
SLC22A6, CRYL1, HDHD3, ACSF2, SUSD2, AKR7A3, SLC22A8, PKLR, SLC13A2, ACOX2, PDZK1IP1, AZGP1, QDPR, PROC, ACSM2A, BAIAP2L2, RGN, AQP7, DAO, SLC23A3, SLC5A11, TMEM150A, EPHX2, TMEM82, SLC7A9,
SLC36A2, USP2, SHMT1, DCXR, SAT2, CISH, RTKN, ACO2, AKR1A1, ECHS1, SLC22A12, TMEM174, HOGA1, ALDH8A1, AMN, EMX1, FAAH, SLC43A2, HPD, TMEM176A, FN3K, SLC13A3, GATM, CRYM, SUSD3,
NAT8, DDC, PROZ, ALDH6A1, SMIM24, SLC12A3, PCK1, APOM, TINAG, AC009014.3, PIPOX, GHDC, XPNPEP2, ACADS, GLYAT, LIME1, AGXT2, HAO2, ALPL, SLC34A3, AQP1, DPEP1, HGD, HSD17B8, PAH,
ALAD, CDHR2, ALDH4A1, HYAL1, KCNK5, SLC67A1, SELENBP1, APOE, TREH, SLC7A7, ACAT1, SLC6A19, PEPD, NAPSA, CYP4A11, ENPP7, NDUFV1, SIGIRR, TCN2, OGDH, SERPINF2, ANPEP, GGT1, SLC22A13, CLTRN,
CYP27A1, AGMAT, FAM151A, GALM, DECR2, GSTA1, MAOB, RAMP3, IMPA2, PBLD, BHMT2, ACAA1, TST, ECH1, PCK2, DHDH, PHYH, GLYATL1, PMM1, CXCL14, DIO1, STPG3, CES2, KLC4, CSDC2,
RIDA, PHYHD1, MACROD1, SLC5A12, SERPINA5, TMT1B, DMGDH, RAB17, ATP6V1B1, SLC47A1, TBC1D13, C1orf115, PLG, ACMSD, ESPN, ADGRG5, INSRR, BHMT, LRRC75B, HADH, GRHPR, FMO1, SLC47A2, ADH6, AGXT,
CA4, HSD17B14, CALML4, KCNH6, BBOX1, GBA3, GSTA2, FABP3, ENPP6, BDH2, THNSL2, MCRIP2, SLC16A9, NQO2, KCNAB2, MTARC2, CHRNA4, AZGP1P1, G6PC1, HSD11B2, SLC5A10, AUH, KL, CLCNKB, ACP5,
CTSF, PRAP1, DHRS4, PFN3, FABP1, ABHD14B, SLC7A8, RAB3IL1, CLDN2, BKGD, TMEM37, FAHD1, FCAMR, PTGDS, ALDH1L1, ERICH4, NUCB1, SLC17A1, CIDEB, MRO, DHRS4L2, SLC5A9, FTCD, SUCLG1, VDR,
VIL1, SYPL2, GGACT, ADI1, RBKS, TM4SF5, HMGCL, NAT8B, SLC3A1, CLRN3, MTFR1L, COLEC11, TMEM120A, LHPP, NOX4, ABAT, SLC22A2, FXYD2, AKR7A2, ACSS1, MSRB1, ACSS2, TMEM86A, CGNL1, SLC25A10,
NAGLU, ACOT2, PRR5, RBP4, SPHK2, RP4-583P15.15, TM6SF2, ACE2, SMPD1, ACAD10, SLC6A18, SDSL, CTXN3, GPX3, SLC2A11, SLC5A2, ABHD6, LGALS2, CMBL, ALDH2, CTC-224D3.1, EFHD1, CYS1, GPAT3, TSPAN33

Transcription factor: MLXIPL (MLX interacting protein like)
